Organism: Homo sapiens
Source: Probes & Drugs

Targets (10):
- MAPT (microtubule associated protein tau): biochemical pActivity 4.4
- TP53 (tumor protein p53): biochemical pActivity 5.0
- NFKB2 (nuclear factor kappa B subunit 2): biochemical pActivity 5.6
- RAB9A (RAB9A, member RAS oncogene family): biochemical pActivity 6.05
- SMN1 (survival of motor neuron 1, telomeric): biochemical pActivity 5.5
- AMPC: biochemical pActivity 4.0
- NFKB1 (nuclear factor kappa B subunit 1): biochemical pActivity 5.6
- RORC (RAR related orphan receptor C): biochemical pActivity 4.8
- RELA (RELA proto-oncogene, NF-kB subunit): biochemical pActivity 5.6
- NPC1 (NPC intracellular cholesterol transporter 1): biochemical pActivity 5.8

Compound: PD229985
